positive regulation of biosynthetic process of antibacterial peptides active against Gram-positive bacteria
Drosophila melanogaster, Gene Ontology annotations

Any process that activates or increases the frequency, rate, or extent of biosynthesis of antibacterial peptides active against Gram-positive bacteria.

Identifier: GO:0006965
Synonyms: anti-Gram-positive bacterial peptide induction; anti-Gram-positive bacterial polypeptide induction; up regulation of biosynthetic process of antibacterial peptides active against Gram-positive bacteria; up-regulation of biosynthetic process of antibacterial peptides active against Gram-positive bacteria; upregulation of biosynthetic process of antibacterial peptides active against Gram-positive bacteria
Parent terms: is a regulation of biosynthetic process of antibacterial peptides active against Gram-positive bacteria; is a positive regulation of antibacterial peptide biosynthetic process
Regulates: positively regulates biosynthetic process of antibacterial peptides active against Gram-positive bacteria
Aspect: biological process
Evidence codes: IMP mutant phenotype

Genes annotated directly (3):
- spz (spatzle): involved in, IMP PMID:16399077; IMP PMID:19934223
- PGRP-SA (Peptidoglycan recognition protein SA): involved in, IMP PMID:11742401; IMP PMID:16399077; IMP PMID:17409189
- SPE (Spatzle-Processing Enzyme): involved in, IMP PMID:16399077
